# RP11-701H24.4

Organism: Homo sapiens
Source: miEAA, NPInter mature

microRNAs (1):
hsa-miR-106a-3p
